P5.p
Caenorhabditis elegans, Alliance of Genome Resources curated wild-type expression

descendent cell of P5, posterior

Identifier: WBbt:0006893
Parent terms: is a post-embryonic cell
Child terms with annotated genes: P5.p male (3); P5.p hermaphrodite (70)

Genes expressed here (6):
- lag-1 (Suppressor of hairless protein homolog): (Nematoda Life Stage, expression assay) PMID:32839181
- egl-17 (uncharacterized protein): (Nematoda Life Stage, in situ reporter) PMID:9463355
- nlp-26 (Neuropeptide-Like Protein): (L3 larva Ce, in situ reporter) PMID:32439759; (L2 larva Ce, in situ reporter) PMID:32439759
- lin-39 (Homeobox protein lin-39): (Nematoda Life Stage, in situ reporter) PMID:17466968
- lst-5 (C2H2-type domain-containing protein): (Nematoda Life Stage, in situ reporter) PMID:28041904
- lin-12 (lin-12/Notch intracellular domain): (Nematoda Life Stage, expression assay) PMID:35966394

Further genes annotated to more specific terms (68):
- alg-1 (Protein argonaute-1)
- alx-1 (Apoptosis-linked gene 2-interacting protein X 1)
- apr-1 (Adenomatous polyposis coli protein;Adenomatous polyposis coli protein-related protein 1)
- atg-4.1 (Cysteine protease atg-4.1)
- bar-1 (Beta-catenin/armadillo-related protein 1)
- cdf-1 (Cation diffusion facilitator family protein 1;Zinc transporter 1)
- ceh-20 (Homeobox protein ceh-20)
- cki-1 (Cyclin-dependent kinase inhibitor 1)
- cki-2 (Cyclin-dependent kinase inhibitor domain-containing protein)
- dab-1 (PID domain-containing protein)
- daf-12 (Nuclear hormone receptor HR3;Nuclear hormone receptor family member daf-12)
- ddb-1 (DNA damage-binding protein 1)
- dep-1 (Receptor-type tyrosine-protein phosphatase dep-1)
- dpl-1 (Transcription factor dpl-1)
- dpy-22 (Mediator of RNA polymerase II transcription subunit 12)
- dre-1 (F-box domain-containing protein;F-box protein dre-1)
- ect-2 (Protein ECT2)
- egl-18 (Putative transcription factor egl-18)
- eor-1 (C2H2-type domain-containing protein;Zinc finger protein)
- eor-2 (EOR-2)
- eps-8 (SAM domain-containing protein;SH3 domain-containing protein)
- evl-20 (ADP-ribosylation factor-like protein 2)
- gon-14 (HAT C-terminal dimerization domain-containing protein)
- lag-2 (Protein lag-2)
- let-23 (Receptor tyrosine-protein kinase let-23;receptor protein-tyrosine kinase)
- let-418 (Protein let-418)
- let-502 (Rho-associated protein kinase let-502)
- let-60 (Ras protein let-60)
- let-7 (ncRNA)
- let-765 (Protein strawberry notch homolog)
- lin-11 (Protein lin-11)
- lin-14 (Protein lin-14)
- lin-17 (Frizzled-4)
- lin-25 (Protein lin-25)
- lin-31 (Protein lin-31)
- lin-35 (Retinoblastoma-like protein homolog lin-35)
- lin-36 (Protein lin-36)
- lin-4 (ncRNA)
- lin-53 (putative histone-binding protein lin-53)
- lip-1 (Dual specificity protein phosphatase lip-1)
- mir-48 (ncRNA)
- mir-61 (ncRNA)
- mir-84 (ncRNA)
- nhr-25 (Nuclear hormone receptor family member nhr-25)
- osm-11 (Notch ligand osm-11)
- pak-1 (Serine/threonine-protein kinase pak-1)
- plx-1 (Sema domain-containing protein)
- pry-1 (Axin-like protein pry-1)
- puf-8 (PUM-HD domain-containing protein)
- ref-2 (Zinc finger transcription factor ref-2)
- sel-1 (S5 DRBM domain-containing protein)
- sel-2 (Putative neurobeachin homolog)
- sel-8 (Protein lag-3)
- sem-4 (Spalt-like protein sem-4)
- sem-5 (Sex muscle abnormal protein 5)
- set-1 (Histone-lysine N-methyltransferase set-1;SET domain-containing protein)
- set-16 (PHD-type domain-containing protein)
- set-2 (Histone-lysine N-methyltransferase set-2)
- smo-1 (Small ubiquitin-related modifier)
- smp-1 (Sema domain-containing protein;Semaphorin-1A)
- sop-3 (Mediator complex subunit 1;Mediator of RNA polymerase II transcription subunit 1.1)
- sur-2 (Mediator of RNA polymerase II transcription subunit 23)
- sur-5 (Acetoacetyl-CoA synthetase)
- trr-1 (Transcription-associated protein 1)
- unc-62 (Homeobox protein unc-62)
- vav-1 (Protein vav;Protein vav-1)
- vrk-1 (Serine/threonine-protein kinase VRK1)
- wdr-5.1 (WD repeat-containing protein wdr-5.1)
